GO term: inositol 1,4,5 trisphosphate binding
Species: Mus musculus
Database: Gene Ontology annotations
Description: Binding to inositol 1,4,5 trisphosphate.
Identifier: GO:0070679
Synonyms: InsP3 binding; IP3 binding
Parent terms: is a anion binding; is a alcohol binding
Aspect: molecular function
Evidence codes: IBA biological aspect of ancestor; IDA direct assay; IEA electronic annotation; ISO sequence orthology; ISS sequence or structural similarity

Genes annotated directly (14):
- Cyth2 (cytohesin 2): enables, IDA PMID:15359279
- Itpr1 (inositol 1,4,5-trisphosphate receptor 1): enables, IDA PMID:12442173; IDA PMID:20813840; IDA PMID:2554142; IDA PMID:28416699; 3 more
- Itpr2 (inositol 1,4,5-triphosphate receptor 2): enables, IEA; IBA; ISO
- Itpr3 (inositol 1,4,5-triphosphate receptor 3): enables, IEA; IBA; ISO
- Plcd1 (phospholipase C, delta 1): enables, ISO
- Plcl2 (phospholipase C-like 2): enables, IEA
- Rph3a (rabphilin 3A): enables, ISS; ISO
- Trpc1 (transient receptor potential cation channel, subfamily C, member 1): enables, IBA; ISO
- Trpc2 (transient receptor potential cation channel, subfamily C, member 2): enables, IDA PMID:14505576; IBA
- Trpc3 (transient receptor potential cation channel, subfamily C, member 3): enables, IBA; IEA; ISO
- Trpc4 (transient receptor potential cation channel, subfamily C, member 4): enables, IDA PMID:14505576; IBA; IEA
- Trpc5 (transient receptor potential cation channel, subfamily C, member 5): enables, IDA PMID:14505576; IBA; IEA
- Trpc6 (transient receptor potential cation channel, subfamily C, member 6): enables, IBA; IEA; ISO
- Trpc7 (transient receptor potential cation channel, subfamily C, member 7): enables, IBA
